Organism: Schizosaccharomyces pombe
Source: PomBase single-locus phenotype annotations (part 2 of 3)

Genes whose perturbation gives this phenotype, continued:
- prf1 (RNA polymerase II-associated Paf1 complex protein): prf1delta (deletion, cell growth assay) PMID:37787768
- SPOM_SPCC18.17C: hsm3delta (deletion, cell growth assay) PMID:37787768
- SPOM_SPBC18E5.08: SPBC18E5.08delta (deletion, cell growth assay) PMID:37787768
- bud23: bud23delta (deletion, cell growth assay) PMID:37787768
- vps36: vps36delta (deletion, cell growth assay) PMID:37787768
- arg11: arg11delta (deletion, cell growth assay) PMID:37787768
- SPOM_SPCC663.08C: SPCC663.08cdelta (deletion, cell growth assay) PMID:37787768
- fmp40: sel0delta (deletion, cell growth assay) PMID:37787768
- yam8: yam8delta (deletion, cell growth assay) PMID:37787768
- mcl1: mcl1delta (deletion, cell growth assay) PMID:37787768
- mde7: mde7delta (deletion, cell growth assay) PMID:37787768
- bdf2: bdf2delta (deletion, cell growth assay) PMID:37787768
- liz1: liz1delta (deletion, cell growth assay) PMID:37787768
- apl3: apl3delta (deletion, cell growth assay) PMID:37787768
- stg1: stg1delta (deletion, cell growth assay) PMID:37787768
- qcr6 (ubiquinol-cytochrome-c reductase complex subunit 8): qcr6delta (deletion, cell growth assay) PMID:37787768
- qcr8: qcr8delta (deletion, cell growth assay) PMID:37787768
- rps602 (40S ribosomal protein eS6): rps602delta (deletion, cell growth assay) PMID:37787768
- aat1: aat1delta (deletion, cell growth assay) PMID:37787768
- mcp6: mcp6delta (deletion, cell growth assay) PMID:37787768
- pos5: pos5delta (deletion, cell growth assay) PMID:37787768
- ypt7: ypt7delta (deletion, cell growth assay) PMID:37787768
- elp1: elp1delta (deletion, cell growth assay) PMID:34984977; elp1delta (deletion, cell viability assay) PMID:34984977
- tpp1: tpp1delta (deletion, cell growth assay) PMID:34984977; tpp1delta (deletion, cell viability assay) PMID:34984977
- alg6: alg6delta (deletion, cell growth assay) PMID:37787768
- SPOM_SPAC16E8.17C: sca1delta (deletion, cell growth assay) PMID:37787768
- npp106: npp106delta (deletion, cell growth assay) PMID:37787768
- vam6: vam6delta (deletion, cell growth assay) PMID:37787768
- mrz1: mrz1delta (deletion, cell growth assay) PMID:37787768
- spf1: spf1delta (deletion, cell growth assay) PMID:37787768
- tam6: dmo2delta (deletion, cell growth assay) PMID:37787768
- lat1: lat1delta (deletion, cell growth assay) PMID:37787768
- mug70: mug70delta (deletion, cell growth assay) PMID:37787768
- SPOM_SPAC227.17C: rea1delta (deletion, cell growth assay) PMID:34984977; rea1delta (deletion, cell viability assay) PMID:34984977; rea1delta (deletion, cell growth assay) PMID:37787768
- SPOM_SPAC1B2.06: SPAC1B2.06delta (deletion, cell growth assay) PMID:37787768
- eaf1: eaf1delta (deletion, cell growth assay) PMID:37787768
- SPOM_SPAC1687.17C: SPAC1687.17cdelta (deletion, cell growth assay) PMID:37787768
- cay1: cay1delta (deletion, cell growth assay) PMID:37787768
- SPOM_SPBC365.16: SPBC365.16delta (deletion, cell growth assay) PMID:37787768
- pmk1: pmk1delta (deletion, cell growth assay) PMID:37787768
- zng1: zng1delta (deletion, cell growth assay) PMID:34984977
- tea3: tea3delta (deletion, cell growth assay) PMID:37787768
- ubp16: ubp16delta (deletion, cell growth assay) PMID:37787768
- gst2: gst2delta (deletion, cell growth assay) PMID:37787768
- meu34 (ubiquitin-protein ligase E3 Meu34): meu34delta (deletion, cell growth assay) PMID:37787768
- spc19: spc19delta (deletion, cell growth assay) PMID:37787768
- lsg1: lsg1delta (deletion, cell growth assay) PMID:37787768
- rqt2: rqt2delta (deletion, cell growth assay) PMID:37787768
- SPOM_SPBP35G2.04C: SPBP35G2.04cdelta (deletion, cell growth assay) PMID:37787768
- pro1: pro1delta (deletion, cell growth assay) PMID:37787768
- SPOM_SPAC977.14C: SPAC977.14cdelta (deletion, cell growth assay) PMID:37787768
- kex1: kex1delta (deletion, cell growth assay) PMID:37787768
- SPOM_SPAC1039.08: soa1delta (deletion, cell growth assay) PMID:37787768
- rpm1: rpm1delta (deletion, cell growth assay) PMID:37787768
- ddr48: ddr48delta (deletion, cell growth assay) PMID:37787768
- SPOM_SPAC17H9.06C: SPAC17H9.06cdelta (deletion, cell growth assay) PMID:37787768
- rpp103: rpp103delta (deletion, cell growth assay) PMID:37787768
- SPOM_SPAC20G8.02: SPAC20G8.02delta (deletion, cell growth assay) PMID:37787768
- aim41: aim41delta (deletion, cell growth assay) PMID:37787768
- neo1: neo1delta (deletion, cell growth assay) PMID:37787768
- coq12: coq12delta (deletion, cell growth assay) PMID:37787768
- ppr1: ppr1delta (deletion, cell growth assay) PMID:37787768
- pef1: pef1delta (deletion, cell growth assay) PMID:34984977; pef1delta (deletion, cell viability assay) PMID:34984977
- gem1 (ERMES complex GTPase subunit Gem1): gem1delta (deletion, cell growth assay) PMID:37787768
- car2: car2delta (deletion, cell growth assay) PMID:37787768
- SPOM_SPACUNK4.17: SPACUNK4.17delta (deletion, cell growth assay) PMID:37787768
- mxr1: mxr1delta (deletion, cell growth assay) PMID:37787768
- meu25: meu25delta (deletion, cell growth assay) PMID:37787768
- hnt1: hnt1delta (deletion, cell growth assay) PMID:37787768
- rpl702 (60S ribosomal protein L7b): rpl702delta (deletion, cell growth assay) PMID:37787768
- ymc1: ymc1delta (deletion, cell growth assay) PMID:37787768
- cyb502 (cytochrome b5): cyb502delta (deletion, cell growth assay) PMID:37787768
- SPOM_SPAC27E2.03C: ola1delta (deletion, cell growth assay) PMID:34984977; ola1delta (deletion, cell viability assay) PMID:34984977; ola1delta (deletion, cell growth assay) PMID:37787768
- rgs1 (G-protein-signaling regulator Rgs1): rgs1delta (deletion, cell growth assay) PMID:37787768
- bot1: bot1delta (deletion, cell growth assay) PMID:34984977; bot1delta (deletion, cell viability assay) PMID:34984977; bot1delta (deletion, cell growth assay) PMID:37787768
- wis1: wis1delta (deletion, cell growth assay) PMID:34984977; wis1delta (deletion, cell viability assay) PMID:34984977; wis1delta (deletion, cell growth assay) PMID:37787768
- grx5: grx5delta (deletion, cell growth assay) PMID:15796926
- shm1: shm1delta (deletion, cell growth assay) PMID:37787768
- rdp1 (RNA-directed RNA polymerase (RDRC) Rdp1): rdp1delta (deletion, cell growth assay) PMID:37787768
- sec28: sec28delta (deletion, cell growth assay) PMID:37787768
- SPOM_SPCC285.04: SPCC285.04delta (deletion, cell growth assay) PMID:37787768
- oxr1: oxr1delta (deletion, cell growth assay) PMID:37787768
- csm1: csm1delta (deletion, cell growth assay) PMID:37787768
- met11 (methylenetetrahydrofolate reductase Met11): met11delta (deletion, cell growth assay) PMID:37787768
- vac14: vac14delta (deletion, cell growth assay) PMID:37787768
- set1: set1delta (deletion, cell growth assay) PMID:37787768
- pxr1: pxr1delta (deletion, cell growth assay) PMID:37787768
- arp42: arp42delta (deletion, cell growth assay) PMID:37787768
- SPOM_SPCC645.12C: SPCC645.12cdelta (deletion, cell growth assay) PMID:37787768
- dad1: dad1delta (deletion, cell growth assay) PMID:37787768
- mak1: mak1delta (deletion, cell growth assay) PMID:37787768
- izh3: izh3delta (deletion, cell growth assay) PMID:37787768
- SPOM_SPCC417.03: SPCC417.03delta (deletion, cell growth assay) PMID:37787768
- trk1: trk1delta (deletion, cell growth assay) PMID:37787768
- SPOM_SPAC11D3.16C: SPAC11D3.16cdelta (deletion, cell growth assay) PMID:37787768
- ath1: ath1delta (deletion, cell growth assay) PMID:37787768
- dad3: dad3delta (deletion, cell growth assay) PMID:37787768
- trs8502 (TRAPP III complex subunit Trs8502): trs8502delta (deletion, cell growth assay) PMID:37787768
- cho1: cho1delta (deletion, cell growth assay) PMID:37787768
- SPOM_SPCC794.15: SPCC794.15delta (deletion, cell growth assay) PMID:37787768
- rga4: rga4delta (deletion, cell growth assay) PMID:37787768
- emc1: emc1delta (deletion, cell growth assay) PMID:37787768
- dnf2 (phospholipid-transporting ATPase): dnf2delta (deletion, cell growth assay) PMID:37787768
- fsf1: fsf1delta (deletion, cell growth assay) PMID:37787768
- mga2: mga2delta (deletion, cell growth assay) PMID:37787768
- uga1: uga1delta (deletion, cell growth assay) PMID:37787768
- png2: png2delta (deletion, cell growth assay) PMID:37787768
- toe1: toe1delta (deletion, cell growth assay) PMID:37787768
- SPOM_SPAC4H3.03C: SPAC4H3.03cdelta (deletion, cell growth assay) PMID:37787768
- arf6: arf6delta (deletion, cell growth assay) PMID:37787768
- SPOM_SPCPB1C11.03: SPCPB1C11.03delta (deletion, cell growth assay) PMID:37787768
- SPOM_SPCC4B3.13: SPCC4B3.13delta (deletion, cell growth assay) PMID:37787768
- hrd3: hrd3delta (deletion, cell growth assay) PMID:37787768
- ent3: ent3delta (deletion, cell growth assay) PMID:37787768
- SPOM_SPAC694.02: SPAC694.02delta (deletion, cell growth assay) PMID:34984977
- siw14: siw14delta (deletion, cell growth assay) PMID:37787768
- ste24: ste24delta (deletion, cell growth assay) PMID:37787768
- bgs2: bgs2delta (deletion, cell growth assay) PMID:37787768
- snd301: snd301delta (deletion, cell growth assay) PMID:37787768
- SPOM_SPCC126.01C: SPCC126.01cdelta (deletion, cell growth assay) PMID:37787768
- hip4: hip4delta (deletion, cell growth assay) PMID:37787768
- dom34: dom34delta (deletion, cell growth assay) PMID:37787768
- sua1: sua1delta (deletion, cell growth assay) PMID:37787768
- SPOM_SPCC736.13: SPCC736.13delta (deletion, cell growth assay) PMID:37787768
- rhn1 (RNA polymerase II transcription termination factor): rhn1delta (deletion, cell growth assay) PMID:37787768
- svp26: svp26delta (deletion, cell growth assay) PMID:37787768
- ptc2 (serine/threonine protein phosphatase PP2C catalytic subunit Ptc2): ptc2delta (deletion, cell growth assay) PMID:37787768
- pof3: pof3delta (deletion, cell growth assay) PMID:37787768
- stm1: stm1delta (deletion, cell growth assay) PMID:37787768
- SPOM_SPAC823.09C: SPAC823.09cdelta (deletion, cell growth assay) PMID:37787768
- myp2: myp2delta (deletion, cell growth assay) PMID:37787768
- ebs1: esl1delta (deletion, cell growth assay) PMID:37787768
- ppr3: ppr3delta (deletion, cell growth assay) PMID:37787768
- dad2: dad2delta (deletion, cell growth assay) PMID:34984977; dad2delta (deletion, cell viability assay) PMID:34984977; dad2delta (deletion, cell growth assay) PMID:37787768
- tom70: tom70delta (deletion, cell growth assay) PMID:37787768
- SPOM_SPCC162.03: SPCC162.03delta (deletion, cell growth assay) PMID:37787768
- spc1 (signal peptidase complex subunit Spc1): spc1delta (deletion, cell growth assay) PMID:37787768
- arp1: arp1delta (deletion, cell growth assay) PMID:37787768
- SPOM_SPNCRNA.900: SPNCRNA.900+ (wild_type, Overexpression, cell growth assay) PMID:34984977
- swi3: swi3delta (deletion, cell growth assay) PMID:37787768
- mix23: mix23delta (deletion, cell growth assay) PMID:34984977
- SPOM_SPBC577.11: SPBC577.11delta (deletion, cell growth assay) PMID:37787768
- lsc1: lsc1delta (deletion, cell growth assay) PMID:37787768
- SPOM_SPAP27G11.12 (uncharacterized protein): hid3delta (deletion, cell growth assay) PMID:34984977
- pin1: pin1delta (deletion, cell growth assay) PMID:37787768
- gpa1: gpa1delta (deletion, cell growth assay) PMID:37787768
- arp6: arp6delta (deletion, cell growth assay) PMID:37787768
- mrl1: mrl1delta (deletion, cell growth assay) PMID:37787768
- gsk31: gsk31delta (deletion, cell growth assay) PMID:37787768
- kti12: kti12delta (deletion, cell growth assay) PMID:37787768
- SPOM_SPBC1348.01: SPBC1348.01delta (deletion, cell growth assay) PMID:37787768
- fft3: fft3delta (deletion, cell growth assay) PMID:37787768
- SPOM_SPNCRNA.819: SPNCRNA.819+ (wild_type, Overexpression, cell growth assay) PMID:34984977
- rsm1: rsm1delta (deletion, cell growth assay) PMID:37787768
- sde2: sde2delta (deletion, cell growth assay) PMID:37787768
- SPOM_SPAC9G1.07: SPAC9G1.07delta (deletion, cell growth assay) PMID:37787768
- mrpl50: mrpl50delta (deletion, cell growth assay) PMID:37787768
- igo1: igo1delta (deletion, cell growth assay) PMID:37787768
- new4: new4delta (deletion, cell growth assay) PMID:37787768
- rga6: rga6delta (deletion, cell growth assay) PMID:37787768
- nup184 (nucleoporin Nup184): nup184delta (deletion, cell growth assay) PMID:37787768
- SPOM_SPBC11C11.01: SPBC11C11.01delta (deletion, cell growth assay) PMID:37787768
- dbr1 (RNA lariat debranching enzyme Dbr1): dbr1delta (deletion, cell growth assay) PMID:37787768
- mpr1: mpr1delta (deletion, cell growth assay) PMID:37787768
- erd2: erd2delta (deletion, cell growth assay) PMID:37787768
- fio1: fio1delta (deletion, cell growth assay) PMID:37787768
- par1: par1delta (deletion, cell growth assay) PMID:34984977; par1delta (deletion, cell viability assay) PMID:34984977
- swd22 (Set1C-histone-H3K4 methyltransferase complex subunit Swd2): swd22delta (deletion, cell growth assay) PMID:37787768
- nxt3: nxt3delta (deletion, cell growth assay) PMID:37787768
- mme1: mme1delta (deletion, cell growth assay) PMID:37787768
- elp2: elp2delta (deletion, cell growth assay) PMID:37787768
- ubi4: ubi4delta (deletion, cell growth assay) PMID:37787768
- atd1: atd1delta (deletion, cell growth assay) PMID:37787768
- yar1 (ribosome biogenesis protein Yar1): yar1delta (deletion, cell growth assay) PMID:37787768
- SPOM_SPBC1271.03C: SPBC1271.03cdelta (deletion, cell growth assay) PMID:37787768
- SPOM_SPBC1198.03C: SPBC1198.03cdelta (deletion, cell growth assay) PMID:37787768
- wwm3: wwm3delta (deletion, cell growth assay) PMID:37787768
- alg12: alg12delta (deletion, cell growth assay) PMID:37787768
- rad51: rad51delta (deletion, cell growth assay) PMID:37787768
- ask1: ask1delta (deletion, cell growth assay) PMID:37787768
- rpl3601: rpl3601delta (deletion, cell growth assay) PMID:37787768
- syj2: syj2delta (deletion, cell growth assay) PMID:37787768
- SPOM_SPAC664.13 (uncharacterized protein): SPAC664.13delta (deletion, cell growth assay) PMID:37787768
- SPOM_SPNCRNA.1303: SPNCRNA.1303(93-419) (partial_nucleotide_deletion, Overexpression, cell growth assay) PMID:34984977
- SPOM_SPCPB1C11.02: SPCPB1C11.02delta (deletion, cell growth assay) PMID:37787768
- rga8 (putatiRho-type GTPase-activating protein Rga8): rga8delta (deletion, cell growth assay) PMID:37787768
- vps66: vps66delta (deletion, cell growth assay) PMID:37787768
- iec3: iec3delta (deletion, cell growth assay) PMID:37787768
- SPOM_SPAC1805.16C: SPAC1805.16cdelta (deletion, cell growth assay) PMID:37787768
- edc3: edc3delta (deletion, cell growth assay) PMID:37787768
- wtf20: wtf20delta (deletion, cell growth assay) PMID:37787768
- msd1: msd1delta (deletion, cell growth assay) PMID:37787768
- vps901: vps901delta (deletion, cell growth assay) PMID:37787768
- pho84: pho84delta (deletion, cell growth assay) PMID:37787768
- coq6: coq6delta (deletion, cell growth assay) PMID:37787768
- spo20: spo20delta (deletion, cell growth assay) PMID:37787768
- mid2: mid2delta (deletion, cell growth assay) PMID:37787768
- sdc1: sdc1delta (deletion, cell growth assay) PMID:37787768
- dpe1: dpe1delta (deletion, cell viability assay) PMID:34984977
- grp2: grp2delta (deletion, cell growth assay) PMID:37787768
- erp5: erp5delta (deletion, cell growth assay) PMID:37787768
- rqc1: rqc1delta (deletion, cell growth assay) PMID:37787768
- uro1: uro1delta (deletion, cell growth assay) PMID:37787768
- SPOM_SPAC1296.01C: SPAC1296.01cdelta (deletion, cell growth assay) PMID:37787768
- mph1: mph1delta (deletion, cell growth assay) PMID:37787768
- the13: the13delta (deletion, cell growth assay) PMID:37787768
- jac1: jac1delta (deletion, cell growth assay) PMID:37787768
- pdc102: pdc102delta (deletion, cell growth assay) PMID:37787768
- mim1: mim1delta (deletion, cell growth assay) PMID:37787768
- pet801 (mitochondrial carrier, S-adenosylmethionine): pet801delta (deletion, cell growth assay) PMID:37787768
- tho5: tho5delta (deletion, cell growth assay) PMID:37787768
- vps25 (ESCRT-II subunit protein VPS25): vps25delta (deletion, cell growth assay) PMID:37787768
- sdo1: sdo1delta (deletion, cell growth assay) PMID:37787768
- ppk6: ppk6delta (deletion, cell growth assay) PMID:37787768
- cce1 (cruciform cutting endonuclease Cce1): cce1delta (deletion, cell growth assay) PMID:37787768
- thi9: thi9delta (deletion, cell growth assay) PMID:37787768
- npc2: npc2delta (deletion, cell growth assay) PMID:37787768
- vps5: vps5delta (deletion, cell growth assay) PMID:37787768
- rep2: rep2delta (deletion, cell growth assay) PMID:37787768
- atd3: atd3delta (deletion, cell growth assay) PMID:37787768
- syt22: syt22delta (deletion, cell growth assay) PMID:37787768
- aal1: aal1+ (wild_type, Overexpression, cell growth assay) PMID:34984977
- mti2: mti2delta (deletion, cell growth assay) PMID:37787768
- ctu1: ctu1delta (deletion, cell growth assay) PMID:37787768
- SPOM_SPCC24B10.18: SPCC24B10.18delta (deletion, cell growth assay) PMID:37787768
- sec6102: ssh1delta (deletion, cell growth assay) PMID:37787768
- spx2: spx2delta (deletion, cell growth assay) PMID:37787768
- SPOM_SPAC27E2.12: SPAC27E2.12delta (deletion, cell growth assay) PMID:37787768
- SPOM_SPBC215.01: gyp4delta (deletion, cell growth assay) PMID:37787768
- SPOM_SPBC2A9.03: SPBC2A9.03delta (deletion, cell growth assay) PMID:37787768
- ade4: ade4delta (deletion, cell growth assay) PMID:37787768
- arp10: arp10delta (deletion, cell growth assay) PMID:37787768
- mug37: mug37delta (deletion, cell growth assay) PMID:37787768
- git11: git11delta (deletion, cell growth assay) PMID:37787768
- nop52: nop52delta (deletion, cell growth assay) PMID:37787768
- pex7 (peroxin-7): pex7delta (deletion, cell growth assay) PMID:37787768
- SPOM_SPBC1604.16C: SPBC1604.16cdelta (deletion, cell growth assay) PMID:37787768
- pvg2: pvg2delta (deletion, cell growth assay) PMID:37787768
- alg10 (dolichyl-phosphate-glucose--glycolipid alpha-glucosyltransferase Alg10): alg10delta (deletion, cell growth assay) PMID:37787768
- atg13: atg13delta (deletion, cell growth assay) PMID:37787768
- rcf2: rcf2delta (deletion, cell growth assay) PMID:37787768
- smp1: smp1delta (deletion, cell growth assay) PMID:37787768
- amo1: amo1delta (deletion, cell growth assay) PMID:37787768
- knk1: knk1delta (deletion, cell growth assay) PMID:37787768
- ppa3: ppa3delta (deletion, cell growth assay) PMID:37787768
- erg28: erg28delta (deletion, cell growth assay) PMID:37787768
- rps802: rps802delta (deletion, cell growth assay) PMID:37787768
- smd3: smd3delta (deletion, cell growth assay) PMID:37787768
- dph6: dph6delta (deletion, cell growth assay) PMID:37787768
- vtc4: vtc4delta (deletion, cell growth assay) PMID:37787768
- arg5: arg5delta (deletion, cell growth assay) PMID:37787768
- ten1: ten1delta (deletion, cell growth assay) PMID:37787768
- met16: met16delta (deletion, cell growth assay) PMID:37787768
- fbp1: fbp1delta (deletion, cell viability assay) PMID:34984977
- spo4: spo4delta (deletion, cell growth assay) PMID:37787768
- ryh1: ryh1delta (deletion, cell growth assay) PMID:37787768
- pdk1: pdk1delta (deletion, cell growth assay) PMID:37787768
- mug113 (protein mug113): mug113delta (deletion, cell growth assay) PMID:37787768
- rps2802: rps2802delta (deletion, cell growth assay) PMID:37787768
- slt1: slt1delta (deletion, cell growth assay) PMID:37787768
- trm402: trm402delta (deletion, cell growth assay) PMID:37787768
- klp9: klp9delta (deletion, cell growth assay) PMID:37787768
- rpl1002: rpl1002delta (deletion, cell growth assay) PMID:37787768
- put2: put2delta (deletion, cell growth assay) PMID:37787768
- lac1: lac1delta (deletion, cell growth assay) PMID:37787768
- SPOM_SPBC354.04: SPBC354.04delta (deletion, cell growth assay) PMID:37787768
- lsb4: lsb4delta (deletion, cell growth assay) PMID:37787768
- rps403: rps403delta (deletion, cell growth assay) PMID:37787768
- SPOM_SPBC3B8.06: SPBC3B8.06delta (deletion, cell growth assay) PMID:37787768
- qcr2 (ubiquinol-cytochrome-c reductase complex core protein Qcr2): qcr2delta (deletion, cell growth assay) PMID:37787768
- cyr1: cyr1delta (deletion, cell growth assay) PMID:37787768
- pfl8: pfl8delta (deletion, cell growth assay) PMID:37787768
- arb1: arb1delta (deletion, cell growth assay) PMID:37787768
- rpl1902: rpl1902delta (deletion, cell growth assay) PMID:37787768
- raf1: raf1delta (deletion, cell growth assay) PMID:37787768
- asp1: asp1delta (deletion, cell growth assay) PMID:37787768
- SPOM_SPBP23A10.17: SPBP23A10.17delta (deletion, cell growth assay) PMID:37787768
- erg32: erg32delta (deletion, cell growth assay) PMID:37787768
- mex67: mex67delta (deletion, cell growth assay) PMID:37787768
- utp16: utp16delta (deletion, cell growth assay) PMID:37787768
- pan3: pan3delta (deletion, cell growth assay) PMID:37787768
- SPOM_SPAC26A3.11: SPAC26A3.11delta (deletion, cell growth assay) PMID:37787768
- rad13 (DNA repair nuclease Rad13): rad13delta (deletion, cell growth assay) PMID:37787768
- cip2: cip2delta (deletion, cell growth assay) PMID:37787768
- moe1: moe1delta (deletion, cell growth assay) PMID:34984977; moe1delta (deletion, cell viability assay) PMID:34984977
- pep3 (ubiquitin-protein ligase E3): pep3delta (deletion, cell growth assay) PMID:37787768
- SPOM_SPBC32H8.15: SPBC32H8.15delta (deletion, cell growth assay) PMID:37787768
- gid7: gid7delta (deletion, cell growth assay) PMID:37787768
- but2: but2delta (deletion, cell growth assay) PMID:37787768
- SPOM_SPBPB21E7.05: SPBPB21E7.05delta (deletion, cell growth assay) PMID:37787768
- gma12: gma12delta (deletion, cell growth assay) PMID:37787768
- uap1 (UDP-N-acetylglucosamine diphosphorylase Uap1/Qri1(predicted)): uap1delta (deletion, cell growth assay) PMID:37787768
- mel1: mel1delta (deletion, cell growth assay) PMID:37787768
- sin1: sin1delta (deletion, cell growth assay) PMID:37787768
- nce103: nce103delta (deletion, cell growth assay) PMID:37787768
- hus5: hus5delta (deletion, cell growth assay) PMID:37787768
- rpl1102: rpl1102delta (deletion, cell growth assay) PMID:37787768
- frp2: frp2delta (deletion, cell viability assay) PMID:34984977
- ada2: ada2delta (deletion, cell growth assay) PMID:37787768
- trp1322 (TRP-like ion channel protein): trp1322delta (deletion, cell growth assay) PMID:37787768
- oxs1: oxs1-L114A (amino_acid_mutation, Not assayed or wild type, cell growth assay) PMID:30181192; oxs1-I107A (amino_acid_mutation, Not assayed or wild type, cell growth assay) PMID:30181192; oxs1-L116A (amino_acid_mutation, Not assayed or wild type, cell growth assay) PMID:30181192; 2 more
- SPOM_SPAP27G11.14C (uncharacterized protein): SPAP27G11.14cdelta (deletion, cell growth assay) PMID:37787768
- tan1: tan1delta (deletion, cell growth assay) PMID:37787768
- pnk1: pnk1delta (deletion, cell growth assay) PMID:37787768
- gld1: gld1delta (deletion, cell growth assay) PMID:34984977
- pmt3: pmt3delta (deletion, cell growth assay) PMID:37787768
- oca3: oca3delta (deletion, cell growth assay) PMID:37787768
- rqt3: rqt3delta (deletion, cell growth assay) PMID:37787768
- ade8 (adenylosuccinate lyase Ade8): ade8delta (deletion, cell growth assay) PMID:37787768
- rrp17: rrp17delta (deletion, cell growth assay) PMID:37787768
- vps10: vps10delta (deletion, cell growth assay) PMID:37787768
- ppk9: ppk9delta (deletion, cell growth assay) PMID:37787768
- rpl1201: rpl1201delta (deletion, cell growth assay) PMID:37787768
- SPOM_SPBC685.08: SPBC685.08delta (deletion, cell growth assay) PMID:37787768
- aif1: aif1delta (deletion, cell growth assay) PMID:37787768
- SPOM_SPAC11E3.12: SPAC11E3.12delta (deletion, cell viability assay) PMID:34984977
- SPOM_SPAC11E3.10: SPAC11E3.10delta (deletion, cell growth assay) PMID:37787768
- mmc1: mmc1delta (deletion, cell growth assay) PMID:37787768
- glc8: glc8delta (deletion, cell growth assay) PMID:37787768
- aps3: aps3delta (deletion, cell growth assay) PMID:37787768
- emp46: emp43delta (deletion, cell growth assay) PMID:37787768
- ker1: ker1delta (deletion, cell growth assay) PMID:37787768
- plb1: plb1delta (deletion, cell growth assay) PMID:34984977; plb1delta (deletion, cell growth assay) PMID:37787768
- prz1: prz1delta (deletion, cell growth assay) PMID:37787768
- SPOM_SPAC6F6.13C: SPAC6F6.13cdelta (deletion, cell growth assay) PMID:37787768
- coq7: coq7delta (deletion, cell growth assay) PMID:37787768
- dis2: dis2delta (deletion, cell growth assay) PMID:37787768
- mtq2 (eRF1 methyltransferase Mtq2): mtq2delta (deletion, cell growth assay) PMID:37787768
- nas2: nas2delta (deletion, cell growth assay) PMID:37787768
- SPOM_SPCC4F11.03C: SPCC4F11.03cdelta (deletion, cell growth assay) PMID:37787768
- eno102: eno102delta (deletion, cell growth assay) PMID:37787768
- phx1: phx1delta (deletion, cell growth assay) PMID:37787768; phx1delta (deletion, cell growth assay) PMID:22646093
- pan1 (actin cortical patch component protein PanI): pan1delta (deletion, cell growth assay) PMID:37787768
- ipk1: ipk1delta (deletion, cell growth assay) PMID:37787768
- abh1 (alpha-ketoglutarate-dependent dioxygenase): abh1delta (deletion, cell growth assay) PMID:37787768
- atp25: atp25delta (deletion, cell growth assay) PMID:37787768
- SPOM_SPCC162.02C: SPCC162.02cdelta (deletion, cell growth assay) PMID:37787768
- tlg2: tlg2delta (deletion, cell growth assay) PMID:37787768
- SPOM_SPCC576.17C: SPCC576.17cdelta (deletion, cell growth assay) PMID:37787768
- ogm4: ogm4delta (deletion, cell growth assay) PMID:37787768
- cys11: cys11delta (deletion, cell growth assay) PMID:37787768
- SPOM_SPAC1565.03: SPAC1565.03delta (deletion, cell growth assay) PMID:37787768
- SPOM_SPAC1002.20: SPAC1002.20delta (deletion, cell growth assay) PMID:37787768
- sep1: sep1delta (deletion, cell growth assay) PMID:37787768
- thi4: thi4delta (deletion, cell growth assay) PMID:37787768
- kin1: kin1delta (deletion, cell growth assay) PMID:37787768
- kgd2: kgd2delta (deletion, cell growth assay) PMID:37787768
- lys4: lys4delta (deletion, cell growth assay) PMID:37787768
- ptc4: ptc4delta (deletion, cell growth assay) PMID:37787768
- sft1: sft1delta (deletion, cell growth assay) PMID:37787768
- pap1: pap1delta (deletion, cell growth assay) PMID:9585505; pap1delta (deletion, cell growth assay) PMID:11129048
- rpp203 (ribosomal protein P2): rpp203delta (deletion, cell growth assay) PMID:37787768
- SPOM_SPAC1039.01 (amino acid permease): SPAC1039.01delta (deletion, cell growth assay) PMID:37787768
- SPOM_SPCC569.05C: SPCC569.05cdelta (deletion, cell growth assay) PMID:37787768
- eme1: eme1delta (deletion, cell growth assay) PMID:37787768
- atp4: atp4delta (deletion, cell growth assay) PMID:37787768
- tdh1: tdh1delta (deletion, cell growth assay) PMID:37787768
- irc6: irc6delta (deletion, cell growth assay) PMID:37787768
- SPOM_SPAC23D3.03C: SPAC23D3.03cdelta (deletion, cell viability assay) PMID:34984977
- swd3: swd3delta (deletion, cell growth assay) PMID:37787768
- nam3 (ncRNA): nam3+ (wild_type, Overexpression, cell growth assay) PMID:34984977
- SPOM_SPCC663.15C: SPCC663.15cdelta (deletion, cell growth assay) PMID:37787768
- SPOM_SPAC1952.08C: SPAC1952.08cdelta (deletion, cell growth assay) PMID:37787768
- SPOM_SPBC1604.03C: SPBC1604.03cdelta (deletion, cell growth assay) PMID:37787768
- ubx4: ubx4delta (deletion, cell growth assay) PMID:37787768
- rpl4301: rpl4301delta (deletion, cell growth assay) PMID:37787768
- leo1: leo1delta (deletion, cell growth assay) PMID:37787768
- snx12: snx12delta (deletion, cell growth assay) PMID:37787768
- snf5 (SWI/SNF complex subunit Snf5): snf5delta (deletion, cell growth assay) PMID:37787768
- rpl502: rpl502delta (deletion, cell growth assay) PMID:37787768
- SPOM_SPBP35G2.17: SPBP35G2.17delta (deletion, cell growth assay) PMID:37787768
- ctr6: ctr6delta (deletion, cell growth assay) PMID:37787768
- SPOM_SPNCRNA.1624: SPNCRNA.1624(15-1422) (partial_nucleotide_deletion, Overexpression, cell growth assay) PMID:34984977
- rps2401: rps2401delta (deletion, cell growth assay) PMID:37787768
- eaf7: eaf7delta (deletion, cell growth assay) PMID:37787768
- SPOM_SPBPB10D8.07C: ssu4delta (deletion, cell growth assay) PMID:37787768
- SPOM_SPAC1071.09C: djc9delta (deletion, cell growth assay) PMID:37787768
- SPOM_SPAC24H6.08: SPAC24H6.08delta (deletion, cell growth assay) PMID:37787768
- atm1: atm1delta (deletion, cell growth assay) PMID:16849797
- cox19: cox19delta (deletion, cell growth assay) PMID:37787768
- pof10: pof10delta (deletion, cell growth assay) PMID:37787768
- atp3: atp3delta (deletion, cell growth assay) PMID:37787768
- ani1: ani1delta (deletion, cell growth assay) PMID:37787768
- idn1 (gluconokinase): idn1delta (deletion, cell growth assay) PMID:37787768
- mmf2: mmf2delta (deletion, cell growth assay) PMID:37787768
- naa20: naa20delta (deletion, cell growth assay) PMID:37787768
- aip1: aip1delta (deletion, cell growth assay) PMID:37787768
- tor1: tor1delta (deletion, cell growth assay) PMID:34984977; tor1delta (deletion, cell viability assay) PMID:34984977; tor1delta (deletion, cell growth assay) PMID:37787768
- pyk1 (pyruvate kinase): pyk1-T343A (amino_acid_mutation, Not assayed or wild type, cell growth assay) PMID:32319721

Phenotype: sensitive to diamide
A phenotype observed in the vegetative growth phase of the life cycle in which cells show increased sensitivity to N,N,N',N'-tetramethyldiazene-1,2-dicarboxamide, also known as diamide. Cells stop growing (and may die) at a concentration of diamide that allows wild type cells to grow.
Identifier: FYPO:0000799
Synonyms: hypersensitive to diamide; sensitive to diamide during vegetative growth; sensitive to N,N,N',N'-tetramethyldiazene-1,2-dicarboxamide
Parent terms: is a increased sensitivity to chemical during vegetative growth
